Organism: Mus musculus
Source: Gene Ontology annotations
Aspect: molecular function
Evidence codes: IEA electronic annotation; ISO sequence orthology; ISS sequence or structural similarity

Genes annotated directly (1):
- Dus1l: enables, ISS; IEA; ISO

GO term: tRNA-dihydrouridine16 synthase activity
Catalysis of the reaction: a 5,6-dihydrouracil16 in tRNA + NAD(P) = H+ + a uracil16 in tRNA + NAD(P)H.
Identifier: GO:0102262
Parent terms: is a tRNA dihydrouridine synthase activity
